# THAP10 (THAP domain containing 10)

Organism: Homo sapiens
Source: ChEA3 tissue library, adipose
Content: genes co-expressed with the factor in samples of this tissue

Co-expressed genes (300):
CCNE1, CENPS, LRRC42, NUFIP1, C8orf48, KDELR2, CDK7, SERP2, ZWILCH, CKAP4, CALU, DEPDC7, DSCC1, IKBIP, MINPP1, NUDT11, EIF2S2, POGLUT2, RAB34, RELL2, PARPBP, YIPF5, C8orf88, PRMT6, REXO2,
HSBP1, PDIA3, SLC35B2, CCT6A, DYNLT2B, ZFP69B, TOR1A, MIS18A, TLCD3A, ARF4, DDOST, RAD54B, LRRC59, NIP7, EEF1E1, ARSJ, ZNF239, TMEM263, PFN2, CFAP184, CHST10, PDLIM4, RAD51, SPDL1, GTF2F2,
MSANTD3, FKBP1B, PDIA6, WRAP53, CDCA4, ULBP2, KNSTRN, NAT14, FKBPL, SEC61A1, UBE2T, SHLD3, DNAAF2, OSTC, MANF, RAN, TXN, ARMCX2, CANT1, TARS1, MYDGF, PGAM1, ELOVL4, GPX8, GMNN,
ATXN10, KCTD17, TFG, JPT1, TPI1, C4orf46, S100A3, RAI14, CENPW, ERCC2, POLR3G, SLBP, TEDC2, CCT8, WDHD1, TPBG, NIPA2, PRAF2, SEC13, NCS1, EMP3, TWNK, ZBED8L, TXNDC5, REXO4,
MELK, GAPDH, PLIN3, DBF4, RPL29P19, C12orf75, PCNA, TOMM34, KPNA2, SMS, PIGW, MORF4L2, BASP1, FBXO5, CDK2AP1, C9orf40, PSMD2, P4HB, STT3A, GOT2, KTI12, GPRIN1, GLO1, PLOD1, GPX7,
FKBP10, TMED9, POPDC3, EVA1A, TUSC3, CKS2, PMAIP1, LMAN1, YWHAQ, MSL3B, ANKRD34A, VEGFC, BAX, RMI2, IL12A, CHST14, OAT, GSTO1, RTL8B, ZBTB9, SLC35A2, NUDCD1, DCTD, CCDC74B, TAF9,
POC1A, FOXL1, PIGK, NIBAN2, DEGS1, NPM1, TWSG1, COPB2, MBOAT7, C14orf119, GARS1, ZNF425, ALG2, NRSN2, GANAB, TEX30, NTMT1, MND1, TMEM171, SRP72, PIH1D2, KLF16, RBBP8, WDR1, SHMT2,
UBE2Z, ZBTB12, RAE1, ZNF287, HMGB3, CPLANE2, CTPS1, SMIM13, CCDC74A, CLIC4, MGME1, HMGN1, SSR3, ILF2, GLTP, TCTN3, CCDC34, DDAH1, LOXL2, MORN4, KCTD5, RUMY3, RMI1, BRSK1, RIC8A,
FUCA2, CDC25A, SCRN1, NKRF, RPN2, PHLDA2, HDGF, TIPRL, SPINDOC, RWDD4, CDK4, RPF2, ARFGAP3, PAICS, KIF18A, NAT1, METAP1, RRS1, EXTL2, CLP1, HSPA13, SWI5, LYAR, IGF2BP2, STEAP1B,
CCT4, YKT6, GLT8D1, SERPINH1, TCEAL8, TFB1M, AC098614.2, ELK1, C9orf50, CALR, SLC35F2, TPM4, GOLM1, DPY19L1, CCDC137, BAG2, BLOC1S4, HK1, NSF, ADAM9, VTA1, PIERCE2, COPB1, BORA, GON7,
RPL17P50, TWF1, EID2, TBPL1, AL022067.1, EXT2, PLEKHN1, LMNB2, ALDH18A1, ZMYND19, P3H3, DYNLT1, ACOT7, NT5DC2, TCEAL7, RUMY2, DSTNP2, ZNF408, CBARP, SLC39A7, SAMD15, CKAP2L, FAF2, LRRC8E, SLC1A1,
ASPHD1, PDIA5, AP1S1, TPM2, NEIL3, NUF2, PYCR1, FAM3C2P, TSR1, TMEM240, RPF1, SSR2, WDR46, IFNWP19, SARS1, MAD2L1, FANCF, PREP, ACTL6A, LOXL1, SKA3, AHRR, PFKP, DNAJB11, POFUT2
